Organism: Homo sapiens
Source: Enrichr library Rummagene signatures
Set type: gene sets mined from supplementary tables of open-access papers
Resource: https://rummagene.com/

Labelled up (25):
- APLP1 (amyloid beta precursor like protein 1)
- APLP2 (amyloid beta precursor like protein 2)
- APP (amyloid beta precursor protein)
- BSN (bassoon presynaptic cytomatrix protein)
- CACNA1A (calcium voltage-gated channel subunit alpha1 A)
- CPNE3 (copine 3)
- GOLIM4 (golgi integral membrane protein 4)
- IRS2 (insulin receptor substrate 2)
- KATNAL1 (katanin catalytic subunit A1 like 1)
- LRRTM3 (leucine rich repeat transmembrane neuronal 3)
- NCK2 (NCK adaptor protein 2)
- NRXN1 (neurexin 1)
- PCDHA4 (protocadherin alpha 4)
- PGAM1 (phosphoglycerate mutase 1)
- PGAM4 (phosphoglycerate mutase family member 4)
- RPL7 (ribosomal protein L7)
- SFPQ (splicing factor proline and glutamine rich)
- SKAP2 (src kinase associated phosphoprotein 2)
- SLC17A6 (solute carrier family 17 member 6)
- SRCIN1 (SRC kinase signaling inhibitor 1)
- STMN3 (stathmin 3)
- SYT11 (synaptotagmin 11)
- TMEM121B (transmembrane protein 121B)
- TMEM132A (transmembrane protein 132A)
- VAV3 (vav guanine nucleotide exchange factor 3)

Gene set: PMC7069723-elife-54224-supp2.xlsx-Sorted P 0 05 FC 1 5 SYNGO-UP
Study: PMC7069723
